# glyoxal metabolic process

Organism: Danio rerio
Source: Gene Ontology annotations
Aspect: biological process
Evidence codes: IBA biological aspect of ancestor

The chemical reactions and pathways involving glyoxal.

Genes annotated directly (1):
- park7 (parkinson protein 7): involved in, IBA

Identifier: GO:1903189
Synonyms: glyoxal metabolism
Parent terms: is a aldehyde metabolic process
Child terms with annotated genes: glyoxal catabolic process (1)
